Organism: Mus musculus
Source: miEAA, GO Annotations indirect mature

microRNAs (42):
- mmu-let-7b-5p
- mmu-miR-1187
- mmu-miR-1192
- mmu-miR-1198-5p
- mmu-miR-129-5p
- mmu-miR-138-5p
- mmu-miR-155-5p
- mmu-miR-181b-5p
- mmu-miR-1912-3p
- mmu-miR-205-5p
- mmu-miR-217-5p
- mmu-miR-297a-5p
- mmu-miR-297b-5p
- mmu-miR-297c-5p
- mmu-miR-3065-5p
- mmu-miR-329-3p
- mmu-miR-344-3p
- mmu-miR-362-3p
- mmu-miR-466a-5p
- mmu-miR-466d-5p
- mmu-miR-466e-5p
- mmu-miR-466f-3p
- mmu-miR-466i-3p
- mmu-miR-466i-5p
- mmu-miR-466k
- mmu-miR-466l-3p
- mmu-miR-466l-5p
- mmu-miR-466m-3p
- mmu-miR-466o-3p
- mmu-miR-466p-5p
- mmu-miR-466q
- mmu-miR-467f
- mmu-miR-495-3p
- mmu-miR-511-3p
- mmu-miR-669c-3p
- mmu-miR-669f-3p
- mmu-miR-675-3p
- mmu-miR-6951-3p
- mmu-miR-7013-3p
- mmu-miR-7078-3p
- mmu-miR-709
- mmu-miR-7116-3p

microRNA set: ER overload response (GO:0006983)
